Organism: Mus musculus
Source: TFLink, small- and large-scale evidence

Targets (271):
Mef2d Mpnd Nfib Nt5dc3 Phactr1 Atg4c Bod1 Gnb2 Pten Stip1 Pdk2 Cfap53 Hspb7 Acsm5 Mylk3 Tbx2 Gngt2 Stox2 Sh3rf2 Styxl2 Stk40 Sh3kbp1 Nhlrc3 Tbcd Pygo2
Matr3 Amz2 Herc3 Calm1 Atp5mc2 Pam Cebpa Endov Rgcc Pomt1 Eif2ak4 Epo Kmt2d Gorasp2 Ep300 Cdc14a Hexim2 Bod1l Lsm11 Lnx1 Rptor Cenpu Fat1 Gm29394 Herpud1
Mfge8 Fanca Gdf9 Mef2a Snrpd3 Ap4e1 Bmf Atraid Ctsh Esam Elf1 Zc3h4 Gemin7 Myl12a Aldh4a1 Scaf8 Grb2 6030469F06Rik Myorg Stard3 Ces3b Calm2 Ddc Vps28 Mt-Cyb
Etl4 Inf2 Riox1 Tpt1 Slc9a1 Nosip Ferry3 Lsg1 Wrap53 Slc25a28 Six1 Prkag2 Adcy6 Pdk1 Dnah17 Hdhd3 Harbi1 Atf6 Proser1 Cacna1c Raly Katnip Nbr1 Eif4g2 Tigd2
Tmem267 Macrod2 Erc1 Zfand2b Hnrnpl Ablim1 Hdac5 Esyt2 Mrpl44 Trim72 Kcnk3 Ptgs1 Gnpda1 Pxk Nudt18 Rpl27 Polr1f Idh1 Slc5a6 Zfp367 Timm17a Gmppa Prorp 3110070M22Rik Frmd5
Srd5a3 Hhatl Retreg1 Card10 Pop7 Zfp691 Ppp2r5b Lrtm1 Actb Slc19a2 Aen Rpl8 Clic5 Cish Art5 Ap1m1 Acox1 Cavin2 Apobec2 Sertad4 Tsc22d1 Fbxl19 Adprhl1 Akap9 Psmd1
Zhx1 Mideas Ltbp4 Shld1 Uqcrq Rabl6 Abr Mical2 Gpr155 Ist1 Ubl3 Sardh Sugp2 Depdc1b Traip Lrrc10 Med6 Skint7 Smim19 Anapc16 Uck2 Nucb1 Rxra Sp2 Brca1
Dnttip2 Or2at4 Alpk2 Ppp2r3c Fuz Cyb5r4 Plxnd1 Gpsm1 Wdfy1 Ankrd1 Aph1b Lgr6 Fitm2 Trp53 Smarcd1 Sf1 Rad51ap1 Chd2 Ctdsp1 Mtnd5 Hibch N4bp2l2 Ppip5k2 Igfbp4 Dnajc14
Neu3 Filip1 Hps5 Lnpep Doc2g Utp11 Prcc Cdk8 Gm37988 Vgll4 Trabd2b Zfp397 Coro1c Dnai1 Gucd1 Sorbs2 Arid1a Cltc Atxn2l Fitm1 Nkx2-5 Ten1 Twf2 Myh7b Borcs5
Mef2c Abhd18 Mrpl17 Selenbp1 Fam13b Mtus1 C2cd5 Ncor2 Izumo1 Pkd2l2 Pde4d Slc4a3 Gtf2h1 Smim13 Nppa Slc35b1 Mov10l1 Fos Robo2 Lypla1 Myocd Slain2 Fam219a Apoh Pard3
Calm3 Mbd2 Pdss1 Pcp4l1 Mia2 Sf3a3 Smim5 Sertad2 Ambra1 Tent4b Ckm Stap2 Klhdc4 Cntn2 Zfp106 Atg13 Kpnb1 Dpp8 Zbtb7c Clip2 Cacnb2

Transcription factor: Tbx20 (T-box 20)
